Phenotype: abnormal hippocampus morphology
Species: Mus musculus
Database: Mouse Genome Informatics, Mammalian Phenotype annotations of single-gene genotypes
Description: any structural anomaly of the deep lying structure of the cerebrum involved with memory storage and spatial navigation
Identifier: MP:0000807
Parent terms: is a abnormal temporal lobe morphology; is a abnormal limbic system morphology
Child terms with annotated genes: abnormal hippocampus development (20); absent hippocampus (4); abnormal dentate gyrus morphology (86); abnormal hippocampus layer morphology (94); abnormal Ammon gyrus morphology (58); abnormal hippocampal mossy fiber morphology (30); abnormal hippocampal fimbria morphology (14); abnormal hippocampal fornix morphology (4); abnormal hippocampus region morphology (54); abnormal hippocampus size (54); abnormal subiculum morphology (3); abnormal hippocampus neuron morphology (110)

Genes whose perturbation gives this phenotype (103):
- Abi2 (abl interactor 2): Abi2<tm1Pen>/Abi2<tm1Pen> PMID:15572692
- Agpat1 (1-acylglycerol-3-phosphate O-acyltransferase 1): Agpat1<tm1Garg>/Agpat1<tm1Garg> PMID:28973305
- Aldh2 (aldehyde dehydrogenase 2, mitochondrial): Aldh2<tm1Bcgen>/Aldh2<tm1Bcgen> PMID:31815201
- Ap3m2 (adaptor-related protein complex 3, mu 2 subunit): Ap3m2<tm1Ohno>/Ap3m2<tm1Ohno> PMID:15492041
- Apoe (apolipoprotein E): Apoe<tm1Bres>/Apoe<tm1Bres> PMID:7498401
- Bad (BCL2-associated agonist of cell death): Bad<tm1Sjk>/Bad<tm1Sjk> PMID:16780816
- Basp1 (brain abundant, membrane attached signal protein 1): Basp1<tm1Crni>/Basp1<tm1Crni> PMID:10871284
- Bcan (brevican): Bcan<tm1Ref>/Bcan<tm1Ref> PMID:12370289
- Bcl2l11 (BCL2 like 11): Bcl2l11<tm1Ast>/Bcl2l11<tm1Ast> PMID:16780816
- Bid (BH3 interacting domain death agonist): Bid<tm1Sjk>/Bid<tm1Sjk> PMID:16780816
- Brinp1 (bone morphogenic protein/retinoic acid inducible neural specific 1): Brinp1<tm1.1Pib>/Brinp1<tm1.1Pib> PMID:27042284
- Cadm1 (cell adhesion molecule 1): Cadm1<Gt(XI486)Byg>/Cadm1<+> PMID:17130425
- Cd81 (CD81 antigen): Cd81<tm1Lvy>/Cd81<tm1Lvy> PMID:12357429
- Cdk5r1 (cyclin dependent kinase 5, regulatory subunit 1): Cdk5r1<tm1Lht>/Cdk5r1<tm1Lht> PMID:11517264; Cdk5r1<tm1Lht>/Cdk5r1<tm1Lht> PMID:9010203
- Cdkn1b (cyclin dependent kinase inhibitor 1B): Cdkn1b<tm1Mlf>/Cdkn1b<tm1Mlf> PMID:8646781
- Cep55 (centrosomal protein 55): Cep55<em1.1Hyli>/Cep55<em1.1Hyli> PMID:33475699
- Cers6 (ceramide synthase 6): Cers6<tm1.1Kwi>/Cers6<tm1.1Kwi> PMID:23760501
- Chd7 (chromodomain helicase DNA binding protein 7): Chd7<Whi>/Chd7<+> PMID:36232804; Chd7<Coa1>/Chd7<+> PMID:22658483; Chd7<tm2a(EUCOMM)Wtsi>/Chd7<+> PMID:36232804
- Cit (citron): Cit<tm1Fdc>/Cit<tm1Fdc> PMID:11086988
- Clcn3 (chloride channel, voltage-sensitive 3): Clcn3<tm1Lamb>/Clcn3<tm1Lamb> PMID:12470859; Clcn3<tm1Tjj>/Clcn3<tm1Tjj> PMID:11182090
- Cln3 (CLN3 lysosomal/endosomal transmembrane protein, battenin): Cln3<tm1Nbm>/Cln3<tm1Nbm> PMID:10527801
- Col4a1 (collagen, type IV, alpha 1): Col4a1<deltaex40>/Col4a1<+> PMID:21625620
- Cr1l (complement C3b/C4b receptor 1 like): Cr1l<tm1Hmo>/Cr1l<tm1Hmo> PMID:23153828
- Dab1 (disabled 1): Dab1<tm5Cpr>/Dab1<tm5Cpr> PMID:18981215; Dab1<tm6Cpr>/Dab1<tm6Cpr> PMID:18981215; Dab1<scm>/Dab1<scm> PMID:8875886; 2 more
- Dbn1 (drebrin 1): Dbn1<tm1.1Lbc>/Dbn1<tm1.1Lbc> PMID:25865831
- Dclk3 (doublecortin-like kinase 3): Dclk3<tm1.2Geno>/Dclk3<tm1.2Geno> PMID:39908340
- Dcx (doublecortin): Dcx<tm1Caw>/Y PMID:12196578; Dcx<tm1Caw>/Dcx<+> PMID:12196578
- Dmrta2 (doublesex and mab-3 related transcription factor like family A2): Dmrta2<tm1Ejbd>/Dmrta2<tm1Ejbd> PMID:22923088
- Dscam (DS cell adhesion molecule): Dscam<del17>/Dscam<del17> PMID:21904980
- Epg5 (ectopic P-granules 5 autophagy tethering factor): Epg5<tm1Ygz>/Epg5<tm1Ygz> PMID:23479740
- Fabp7 (fatty acid binding protein 7, brain): Fabp7<tm1Owad>/Fabp7<tm1Owad> PMID:18001149
- Foxc1 (forkhead box C1): Foxc1<hith>/Foxc1<hith> PMID:17715063
- Fyn (Fyn proto-oncogene, Src family tyrosine kinase): Fyn<tm1Sor>/Fyn<tm1Sor> PMID:9114065
- Gal (galanin and GMAP prepropeptide): Gal<tm1Wyn>/Gal<tm1Wyn> PMID:10934278
- Grn (granulin): Grn<tm1.1Hiok>/Grn<+> PMID:34130995
- Hld (hippocampal lamination defect): Hld/Hld
- Hprt1 (hypoxanthine phosphoribosyltransferase 1): Hprt1<tm1(MAPT)Dph>/Y PMID:27297240
- Hsd11b1 (hydroxysteroid 11-beta dehydrogenase 1): Hsd11b1<tm1Yko>/Hsd11b1<tm1Yko> PMID:11274359
- Htt (huntingtin): Htt<tm1Mem>/Htt<tm7Mem> PMID:9398841
- Jam3 (junction adhesion molecule 3): Jam3<tm1Rha>/Jam3<tm1Rha> PMID:23029139
- Katnip (katanin interacting protein): Katnip<Gt(RRG309)Byg>/Katnip<Gt(RRG309)Byg> PMID:26714646
- Kcnq3 (potassium voltage-gated channel, subfamily Q, member 3): Kcnq3<tm1.1Naas>/Kcnq3<tm1.1Naas> PMID:18483067
- Kif14 (kinesin family member 14): Kif14<tm1Tskk>/Kif14<tm1Tskk> PMID:23308235
- Kif1b (kinesin family member 1B): Kif1b<tm1Noh>/Kif1b<tm1Noh> PMID:11389829
- Klk8 (kallikrein related-peptidase 8): Klk8<tm1Shio>/Klk8<tm1Shio> PMID:11273653
- L1cam (L1 cell adhesion molecule): L1cam<tm1(tTA)Msch>/Y PMID:11164829; L1cam<tm1Mtei>/Y PMID:11164829
- Ldlr (low density lipoprotein receptor): Ldlr<tm1Her>/Ldlr<tm1Her> PMID:17720268
- Lhx6 (LIM homeobox protein 6): Lhx6<tm2Vpa>/Lhx6<tm2Vpa> PMID:17376969
- Limk1 (LIM domain kinase 1): Limk1<tm1Zpj>/Limk1<tm1Zpj> PMID:12123613
- Lrfn2 (leucine rich repeat and fibronectin type III domain containing 2): Lrfn2<tm1.1Jaru>/Lrfn2<tm1.1Jaru> PMID:28604739
- Man2b1 (mannosidase 2, alpha B1): Man2b1<tm1Psa>/Man2b1<tm1Psa> PMID:16014715
- Map1b (microtubule-associated protein 1B): Map1b<Gt(IRESBetageo)2Pgr>/Map1b<Gt(IRESBetageo)2Pgr> PMID:11085878; Map1b<tm1Prop>/Map1b<tm1Prop> PMID:11121433; Map1b<tm1Rak>/Map1b<+> PMID:8577753
- Map2 (microtubule-associated protein 2): Map2<tm1Noh>/Map2<tm1Noh> PMID:12163474
- Mapk8ip3 (mitogen-activated protein kinase 8 interacting protein 3): Mapk8ip3<tm1Plhn>/Mapk8ip3<tm1Plhn> PMID:15572149
- Mboat7 (membrane bound O-acyltransferase domain containing 7): Mboat7<tm1Arai>/Mboat7<tm1Arai> PMID:23097495
- Mecp2 (methyl CpG binding protein 2): Mecp2<tm1.1Bird>/Mecp2<+> PMID:23452848; Mecp2<tm1Vnar>/Y PMID:20163734; Mecp2<tm1.1Vnar>/Mecp2<tm1.1Vnar>; 1 more
- Mt3 (metallothionein 3): Mt3<tm1Rpa>/Mt3<tm1Rpa> PMID:14637104
- Mycbp2 (MYC binding protein 2, E3 ubiquitin protein ligase): Mycbp2<tm1.1Adia>/Mycbp2<tm1.1Adia> PMID:17901218
- Ncald (neurocalcin delta): Ncald<tm1.1(KOMP)Vlcg>/Ncald<tm1.1(KOMP)Vlcg> PMID:30853885
- Neurod1 (neurogenic differentiation 1): Neurod1<tm1Mjts>/Neurod1<tm1Mjts> PMID:10639171
- Nfia (nuclear factor I/A): Nfia<tm1Rmg>/Nfia<tm1Rmg> PMID:12514217
- Nfix (nuclear factor I/X): Nfix<tm1.1Rmg>/Nfix<tm1.1Rmg> PMID:18477394
- Npas3 (neuronal PAS domain protein 3): Npas3<tm1Ewb>/Npas3<tm1Ewb> PMID:16190882
- Nrp1 (neuropilin 1): Nrp1<tm1Ddg>/Nrp1<tm1Ddg> PMID:12852851
- Nsmf (NMDA receptor synaptonuclear signaling and neuronal migration factor): Nsmf<tm1.2Mrkr>/Nsmf<tm1.2Mrkr> PMID:26977770
- Pafah1b1 (platelet-activating factor acetylhydrolase, isoform 1b, subunit 1): Pafah1b1<tm2.2Awb>/Pafah1b1<+> PMID:9697693; Pafah1b1<tm2Awb>/Pafah1b1<tm2Awb> PMID:9697693; Pafah1b1<tm1Awb>/Pafah1b1<+> PMID:9697693
- Pcdha: Pcdha<tm5.1Tyag>/Pcdha<tm5.1Tyag> PMID:19625505; Pcdha<tm3Tyag>/Pcdha<tm3Tyag> PMID:19625505
- Pcnt (pericentrin (kendrin)): Pcnt<Gt(RRU388)Byg>/Pcnt<Gt(RRU388)Byg> PMID:25220058
- Pex7 (peroxisomal biogenesis factor 7): Pex7<tm1Nbra>/Pex7<tm1Nbra> PMID:20060764
- Plxna3 (plexin A3): Plxna3<tm1Matl>/Plxna3<tm1Matl> PMID:11683995; Plxna3<tm1Matl>/Y PMID:11683995
- Pomgnt1 (protein O-linked mannose beta 1,2-N-acetylglucosaminyltransferase): Pomgnt1<Gt(OST179231)Lex>/Pomgnt1<Gt(OST179231)Lex> PMID:16458488
- Pou3f3 (POU domain, class 3, transcription factor 3): Pou3f3<tm1Rmc>/Pou3f3<tm1Rmc> PMID:11859196
- Ppargc1a (peroxisome proliferative activated receptor, gamma, coactivator 1 alpha): Ppargc1a<tm1Dpk>/Ppargc1a<tm1Dpk> PMID:15760270
- Ppp1r9b (protein phosphatase 1, regulatory subunit 9B): Ppp1r9b<tm1Jfe>/Ppp1r9b<tm1Jfe> PMID:10922077
- Ppt1 (palmitoyl-protein thioesterase 1): Ppt1<tm1Aj>/Ppt1<tm1Aj> PMID:15649713
- Prickle1 (prickle planar cell polarity protein 1): Prickle1<tm1.2Asw>/Prickle1<tm1.2Asw> PMID:25190059
- Prnp (prion protein): Prnp<tm3Lnq>/Prnp<tm3Lnq> PMID:23959875
- Pura (purine rich element binding protein A): Pura<tm1Kkh>/Pura<tm1Kkh> PMID:12972605
- Reln (reelin): Reln<rl>/Reln<rl> PMID:4644329; Reln<rl-7J>/Reln<rl-7J>; Reln<rl-od>/Reln<rl-od> PMID:12399118; 2 more
- Rsph9 (radial spoke head 9 homolog (Chlamydomonas)): Rsph9<em1Jwji>/Rsph9<em1Jwji> PMID:32709945
- Sardh (sarcosine dehydrogenase): Sardh<em1Tzq>/Sardh<em1Tzq> PMID:31815201
- Slc9a6 (solute carrier family 9 (sodium/hydrogen exchanger), member 6): Slc9a6<tm1Dgen>/Y PMID:29349289
- Socs7 (suppressor of cytokine signaling 7): Socs7<tm1Wsa>/Socs7<tm1Wsa> PMID:15494444
- Sod2 (superoxide dismutase 2, mitochondrial): Sod2<tm1Cje>/Sod2<tm1Cje> PMID:15721992
- Sox11 (SRY (sex determining region Y)-box 11): Sox11<tm1.2Llei>/Sox11<tm1.2Llei> PMID:23483698
- Sp4 (trans-acting transcription factor 4): Sp4<tm3(Sp4)Krc>/Sp4<tm3(Sp4)Krc> PMID:15558077
- St8sia2 (ST8 alpha-N-acetyl-neuraminide alpha-2,8-sialyltransferase 2): St8sia2<tm1Jxm>/St8sia2<tm1Jxm> PMID:15140899
- Suz12 (SUZ12 polycomb repressive complex 2 subunit): Suz12<tm1Xmir>/Suz12<+> PMID:19535498
- Tafa5 (TAFA chemokine like family member 5): Tafa5<em1Yw>/Tafa5<em1Yw> PMID:32317715
- Thra (thyroid hormone receptor alpha): Thra<tm3Ven>/Thra<+> PMID:16131613
- Tph2 (tryptophan hydroxylase 2): Tph2<tm1Pasq>/Tph2<tm1.1Pasq> PMID:23007167
- Trib2 (tribbles pseudokinase 2): Trib2<Tg(Thy1-Trh/APP*)2.1Ingm>/Trib2<Tg(Thy1-Trh/APP*)2.1Ingm> PMID:21900558
- Trim67 (tripartite motif-containing 67): Trim67<tm1.2Slgu>/Trim67<tm1.2Slgu> PMID:29911180
- Trp73 (transformation related protein 73): Trp73<tm1Fmc>/Trp73<tm1Fmc> PMID:22160706; Trp73<tm1Mak>/Trp73<tm1Mak> PMID:18805989
- Tuba1a (tubulin, alpha 1A): Tuba1a<Jna>/Tuba1a<+> PMID:17218254
- Vac14 (Vac14 homolog (S. cerevisiae)): Vac14<Gt(RRP155)Byg>/Vac14<Gt(RRP155)Byg> PMID:17956977
- Vangl2 (VANGL planar cell polarity 2): Vangl2<Lp>/Vangl2<+> PMID:923728; Vangl2<Lp>/Vangl2<+> PMID:4230658
- Zbtb18 (zinc finger and BTB domain containing 18): Zbtb18<tm1Haok>/Zbtb18<tm1Haok> PMID:19409883
- Zdhhc7 (zinc finger, DHHC domain containing 7): Zdhhc7<tm1.1Wqz>/Zdhhc7<tm1.1Wqz> PMID:31183559
- Zfp423 (zinc finger protein 423): Zfp423<nur12>/Zfp423<nur12> PMID:17151198
- Zfp521 (zinc finger protein 521): Zfp521<tm1Nohk>/Zfp521<tm1Nohk> PMID:24676388
- Zic3 (zinc finger protein of the cerebellum 3): Zic3<tm1Bca>/Zic3<tm1Bca> PMID:11959836; Zic3<tm1Bca>/Y PMID:11959836; Zic3<tm1Bca>/Zic3<+> PMID:11959836
- Zic5 (zinc finger protein of the cerebellum 5): Zic5<tm1Jaru>/Zic5<tm1Jaru> PMID:15136147

Further genes annotated to more specific terms (226):
Mir124a-1, Chl1, Cst3, Kif2a, Usp14, Pten, Adgrb1, Ncam1, Lrp8, Cpeb3, Rogdi, Mir199a-2, Cdh2, Gnptab, Agt, Hsf2, Kif3b, Atp7a, Slc30a3, Snap25, Ctsd, Hpca, Nhlrc1, Scn1a, Ndel1,
Lmnb2, Tcf4, Pik3r4, Lhx2, Wls, Camk2a, Cdk5, Klf7, Rere, Ston2, Gpt2, Ywhae, Nsun5, Apc2, C3, Foxg1, Arfgef1, Pacsin1, Gria2, Ppp3ca, Nr2e1, Cul3, Dpysl4, Efna3, Sema6b,
tmgc42, Ehmt1, Alg13, Gdi1, Tafa2, Fus, Ak8, Fzd9, Manba, Cers2, Id4, ag, Iqsec2, Otx1, Agtr2, Caln1, Nrp2, Shank1, Clstn3, Kdm4b, Tnr, Bbs4, Ireb2, Arsg, Clcn7,
Eml1, Dlg4, Cacng2, Lrrtm1, Fkrp, Kcnj6, Mrpl3, Insyn1, Arl6, Mapt, Lhx5, Dyrk1a, Gli3, Islr2, Btg1, Ctnna2, Chn2, inad, Gmnc, Ss18l1, Zdhhc5, Gabrb3, Lrrtm4, Xpo4, Tmem67,
Sema3f, Cacng8, Bbs7, Atp1a3, Slc6a8, Akt3, Hdac2, Pycr2, Ap5z1, Slc12a6, Rgs2, Magee2, Inpp4a, Cpap, Plp1, Itsn1, Nos3, tmgc5, Adcy3, Psap, Mdk, Gmppa, Olig3, Bicd2, Crmp1,
Pianp, Nr2f1, Efhc1, Cav1, Kptn, Trappc9, Susd4, Hivep2, Atp6v1b2, Eif4ebp2, Cplx2, Cdk5rap2, Zdhhc17, Pomk, Spg11, Il33, Epm2a, Ube3b, Kif4, Plcb1, Bex3, Tubg1, Folh1, Immt, Ythdf1,
Prkab1, Man2c1, Kalrn, Svbp, Agtpbp1, Lrrk2, Rps7, Nr4a3, Chmp2b, Szt1, Nfib, Tmem151b, Lyst, C1qa, Gabra5, Ptpn6, Ywhaz, Lmx1a, Mbd1, Dgcr8, Fshr, Pdzd8, Eef1d, Lef1, Gabbr2,
Stam, Kmt2d, Bdnf, Psen1, Rnf19a, Shank3, Cxcr4, Npc1, Plxna2, Syngap1, Arid1b, Kcna1, Cspg4, Tmem108, Prkn, Ckb, Sema6a, Katna1, Tlr3, Dffa, Arx, Syn1, Ca1, Pou1f1, Bbs1,
Neurog2, Fmr1, Lgi1, Nedd9, Zbtb20, Bbs2, Mical1, Ptma, Mkks, Rbfox3, Abcb1a, Atp6v0a1, Emx2, Trio, Stambp, Atat1, Slc1a2, Bmi1, Dgkb, Mir124a-1hg, Ctnnb1, Plxna4, Csf1, Slc2a8, Pdcd6ip,
Tspan7
